Organism: Candida albicans SC5314
Source: Gene Ontology annotations
Aspect: biological process
Evidence codes: IBA biological aspect of ancestor

Genes annotated directly (2):
- CAALFM_C603390WA (uncharacterized protein): involved in, IBA
- SUL2 (sulfate permease): involved in, IBA

GO term: sulfate transmembrane transport
The directed movement of sulfate across a membrane.
Identifier: GO:1902358
Synonyms: sulphate transport
Parent terms: is a inorganic anion transport; is a transmembrane transport; is a sulfur compound transport
